# H1_Cell_Line

Organism: Homo sapiens
Source: Harmonizome dataset Roadmap Epigenomics Cell and Tissue Gene Expression Profiles
Set type: cell type or tissue
Association: gene-cell type or tissue associations by differential expression of gene across cell types and tissues
Measurement: gene expression by RNA-seq

High expression (784):
ZBTB3, TERF1, JARID2, COX6A1P2, TXNDC12, ESCO1, SETD4, SLC39A10, VSIG10, PHC1, ZNF770, GPR3, HSD17B12, CILP2, PTPRG, BBS9, SLC39A1, NOP56, AKAP1, KIAA1143, ZNF398, TMEM33, JADE1, ZNF121, VKORC1L1,
COX6A1, METTL2A, ZBTB44, ALG11, NFE2L3, SLC16A1, PHACTR2, CHSY1, ZNF141, SEPHS1, GRIN2D, ZNF195, ARSK, MRS2, TMEM97, B3GNT7, PIGM, RDH11, BCL2L12, DHFR, C17orf58, POLR3G, ZNF486, CNIH4, BAG4,
PDCD11, AASS, SEC63, DFFA, USO1, ZNF732, TMEM223, C2orf69, USP44, KNOP1, PODXL, ZNF90, IQSEC2, ZSCAN2, SLC6A6, NUS1, GJA1, ZNF721, DNMT3B, TNFRSF8, SDAD1, LSM12, VASH2, SKIL, EBPL,
PPT1, RFC1, NLK, SLIRP, ZNF480, CCNYL1, NIFK, GID8, DOLPP1, ZNF626, EPHX3, TYMSOS, COA4, FLVCR1, YBX2, KDELR1, TMBIM6, HSPE1, PWWP2A, MMP25, ZNF682, L2HGDH, P2RY1, SNRPB2, NLN,
TMA16, RBPJ, ESF1, UTP14C, ZNF724, NLGN4X, WWC2, TMTC3, PUS3, FZD7, BMPR1A, PIF1, GATC, LMBR1, FAM222B, ATP11C, EXTL2, ZNF589, CFAP298, PROCA1, VCL, ZNF525, PPM1N, SSB, FAM133B,
LYAR, SLC29A1, TLCD1, SELENOH, LPCAT1, ANOS1, ZNF493, PFDN4, TBCA, CALR, ZNF253, LEFTY1, FOXH1, POLR1G, SNRPD2, DHX33, GJC1, CEBPZ, RCC2, ZNF714, RHBDD3, RPF2, PAK1, POU5F1, ZNF483,
CDC123, GUF1, ERBB2, PSENEN, NRN1L, PDIA4, HSP90B1, ZNF138, SLC29A3, PGP, PPM1G, HMGN5, PIAS2, ELOVL5, TMEM132B, TCF7L1, ODAD3, MESD, SOHLH2, CCDC134, GALNT7, AKIRIN1, CCDC18, PABPC1, TESMIN,
POU5F1B, NUDT15, SAV1, EPHA1, CXADR, CHCHD1, B4GALT6, KIN, PIP5KL1, PDIA3, SMC6, GPR83, CHAF1A, HSPA4, M1AP, SUDS3, MTMR9, C11ORF48, CNPY2, CCAR1, MFGE8, MIS18A, DAZAP1, SPTLC1, BOLA2B,
TMEM184C, ZNF281, ZNF829, SET, DIDO1, PAK1IP1, SEMA6A, XRCC2, NPM1, SSC4D, AK4, ZC3H13, NMB, RRP15, MIX23, FRAT2, GLI1, MSH2, ALG6, ZNF93, PSMA7, EMC6, AURKC, ZNF649, FAM234B,
RYK, YES1, ZNF878, NUFIP1, SLC37A3, DIAPH2, LARP1, ROR1, PDIA6, NPM3, AZIN1, CHML, CTSC, BSG, LARS2, ERG28, ULK4P1, PTMA, PPIG, SOCS1, DUT, SSBP1, POLR1D, PPP1R35, TMX1,
MAP9, KLKB1, UBE2I, CREB3L4, CTBP2, LRP6, C1GALT1, BOLA2, TXNDC16, APP, COX7A2, UGGT1, RNF26, CUTA, ULK4P3, GFPT2, ATXN7L1, PSIP1, CWC27, ERLIN2, HELLS, LRRCC1, RTN3, LARS1, IQGAP2,
HMGCR, ZNF470, BEND3, HSD11B2, RRAS2, SLTM, CDCA7L, SMPDL3B, PROM1, SRRM1, MAD2L2, PAXIP1, RB1CC1, CNNM2, TYW3, TRMT10C, ZNF813, KIF20B, TMEM170A, LAMC3, RRP1B, CACYBP, ZNF738, ELOVL6, SCAP,
NECTIN2, CNFN, SC5D, HSD17B7, ZNF620, DCUN1D5, UXS1, COX16, NR2F6, YIPF1, PINX1, CARNMT1, CCNE1, PUM3, SERPINH1, LRP8, FXN, NUP155, SNRPF, ATP8A2, LRRD1, PDZD4, CBS, SEC11A, SRFBP1,
PRKCI, TMEM161A, NEK3, USP28, ARHGEF19, ZNF85, RASL11B, TCF7L2, ZNF788P, G6PC3, SLC35B4, ZNF92, MTHFD1, SNAI3, ZIK1, BFAR, SMS, PFN1, HMGA1, BRD7, GPHRA, QPCTL, NR6A1, SLC7A8, SINHCAF,
QSER1, POGLUT2, FGFBP3, RMI2, HSP90AB1, B3GNT2, TRAP1, ELMOD2, UST, ATP1B3, CCDC47, TTI2, MTAP, TM2D2, HAS3, DHCR24, PCDH1, ENTR1, TRIM6, NIP7, ZNF215, GCNT2, SREK1IP1, COX7C, EPB41L2,
ZNF678, N4BP3, ACER2, DENND10, PIK3R4, TEX10, PROSER1, ERGIC2, BBS4, TMX2, PPIB, NDUFAF2, EXOSC1, FHDC1, ORC5, ZNF391, SLC4A7, SLC4A11, DAG1, CYP51A1, NDC1, HACD3, GPR176, NPW, PGM2L1,
ORC2, LAPTM4A, TGS1, RBM27, MITD1, DPAGT1, UBE2V1, PGRMC1, HAUS6, GLDC, EIF5A, CWC22, COX8A, NASP, DLGAP3, EIF3A, RBM41, PMS1, SLC2A1, SLC38A9, ZMPSTE24, LARGE2, SLC38A2, UTP3, ADGRL1,
LAGE3, CDC14B, DSEL, SELENOI, GTPBP8, UBE2L3, SEMA3A, SPINDOC, NAP1L1, ZNF107, LEMD3, GTF3C1, FLAD1, ALG8, UBE2K, JMJD1C, SLC2A3, NDUFB4, ALPL, KPNB1, DNAJB11, SLC39A14, MINDY2, CHEK2, ACVR2B,
ACTB, LRRC8D, USP51, PRKX, HYCC1, CABYR, ARFGEF1, GPR63, BRCA2, TCN2, FGF2, DSCC1, HMCN1, STRBP, DAXX, MEN1, IFITM1, RAB13, CPAP, SNURF, ZNF425, ANKRD24, SAPCD2, SNRPN, PLEKHA5,
SUMO1, ZDHHC23, THYN1, CCDC150, ZNF232, CCNG1, UQCC5, SPATS2L, RTRAF, ZNF100, PIH1D1, POLR2D, PLPP6, CMSS1, CCZ1, CCDC34, EPHB4, KAT7, VCAN, TDRP, ZNF616, ZNF202, KCNMB4, ZNF43, TFB1M,
MINPP1, PAWR, HSPD1, WFDC2, MIS18BP1, DHRS13, GART, FRAS1, TCOF1, HESX1, CHRNA5, RIOK1, EXOSC3, B4GALT4, PCDHB2, RIMKLB, CCDC88A, SERBP1, MTA3, CCDC112, MGST1, RTN4RL2, AEN, E2F3, TET1,
ZCCHC3, TMA7, MLEC, ATP5ME, GLG1, RBPMS2, PRKCG, ZNF675, SEM1, PPAT, LRRN1, RAI14, NDUFB9, PRPF40A, TRMT112, SLC18B1, SLC35E3, SLC1A5, ZNF286A, ITPR2, CHST6, DNAJC11, ANAPC11, NUCKS1, LSR,
TMEM147, PEDS1-UBE2V1, ZNF431, MTPAP, PFAS, TEKT3, SMARCC1, PLXDC2, ALG1, CENPW, SYNCRIP, SRD5A3, EIF5B, ADGRG2, AMMECR1, OSTC, GPR19, FAM124A, IGSF8, SLC29A2, SLC30A3, TTF1, SKA3, TMEM121B, TMEM209,
CACNA1B, TGIF1, COQ2, ZNF354A, PYCR2, ARID3B, DLL3, BTF3, HAPLN3, INPP5F, F11R, PARP1, PTGES3, CANX, KRABD5, TMSB4XP4, SLC5A6, SLCO4C1, UPF3B, BCAT1, DBF4, PUS7, VRK1, ZCRB1, ZNF691,
MARS2, TOPORS, KATNAL2, SLC38A4, MND1, TM9SF2, ENTREP1, ARHGEF10, COX5A, TPST2, GTF2E1, IGF1R, ERP29, ZNF613, ENPP1, MYSM1, ERH, ABRAXAS1, FAF2, CD2AP, SALL2, PDCD2L, POP7, SPCS1, PIPOX,
MFHAS1, VSIG10L, ZNF578, AGPAT5, TOP1, HMGB3, GNL3, UNG, SYN3, OCIAD2, SQLE, LMAN2, CCNJ, KCNE5, HPDL, IL17RD, ESYT3, LRIG2, FAM169A, EIF2AK4, DNAJC16, PCNX2, DHTKD1, RPN1, TMEM245,
ZNF786, TKT, RCE1, QSOX2, GAR1, ADCY2, SNRPG, EIF4EBP2, METTL8, RMI1, PRDM5, UGP2, SERF1A, SLC44A1, SLC9A5, TM9SF4, LAPTM4B, NECTIN1, COA1, SERF1B, FADS2, TEX9, ANKS6, TLL2, WDR33,
STYX, SAMD1, MANF, NAA15, HMMR, CLN8, COL18A1, DOC2A, DCP2, NUCLEOLIN, ADD2, UBE4B, TEDC2, FAM161A, CAPRIN2, GGCT, IMP3, ZNF569, ZNF429, PSPC1, KTN1, HYOU1, GARIN5A, KCND1, RNF168,
BLM, NOA1, UGT8, ELAC2, SNRPD3, PIM2, METTL21A, CRHR1, VSNL1, ZNF33A, TSACC, NEMP1, DSG2, STT3A, DNMT3A, PEDS1, LSM4, ZNF114, VWCE, LRRC8A, TMEM256, DSE, ASPM, FOXN3, ZNF860,
TMEM260, LSM3, SEZ6L2, PSMA4, B4GALT5, REXO4, PRR11, THRAP3, MAN2A1, SYNGR3, TCERG1, MAK16, BCL2L2-PABPN1, RANBP1, KRTCAP3, SF3A3, TXLNG, TRIM39-RPP21, GPC2, USP10, DDX46, PTPN12, SPRY4, NOP10, IL27RA,
LRFN1, MASTL, HNRNPAB, H4C11, PCDHB5, MPHOSPH10, FBL, TNRC6A, ZNRF3, RBPMS, MUC3A, LARGE1, GPR143, MDN1, PIERCE1, TRIM24, SLC45A4, GSPT2, CELF5, ANO10, FTSJ3, SLC17A7, YBX1, RGL3, JPH4,
SBK1, ELOVL4, CCDC138, SLC10A4, TWNK, GALNT1, WFIKKN1, GPRC5B, RBBP6

Low expression (1057):
ZNF410, PHC2, CCDC92, HGSNAT, CRTC3, NBPF9, SYNJ1, NCOA6, NIPSNAP3A, EGLN1, BMI1, CCDC22, TET2, ZEB2, NBPF15, GTF2IRD2, RUFY1, MLLT6, NBPF20, SIK2, FHIP2B, KLHL41, ANXA2R, RTF2, GTF2IRD2B,
RNF40, ZNF433, SLC1A4, GARIN1A, ARL2BP, ZNF438, SCP2, PI4KB, SLFNL1, SOAT1, DAPL1, FBXO3, ZNF705A, MAP3K7CL, STX5, ACYP2, PICALM, ARRDC3, NOTCH2NLA, NBPF14, BBS5, MKRN2, FAM161B, MXD1, TBC1D9,
CHMP3, FCHSD2, FBXL17, RNF103-CHMP3, ZHX3, COQ6, NBPF10, DRC3, CPEB2, CFLAR, KLHDC1, AHNAK, KAT5, ZNF446, RNF19A, NME6, ZNF343, MARF1, CDKN2C, DBNL, CIDEB, FBXO8, ANAPC13, KCTD18, THBS3,
SOS2, TLR1, UBAP1, PHF2, MTMR3, OPTN, NBR1, BTBD9, ZFAND2B, KIFAP3, WDR97, YAF2, ATG7, IFT172, MAPKAPK2, CAPN2, DUSP28, FAM120B, DNAH10OS, FAM209A, MBNL2, ASXL1, CCDC57, MEIS1, ZNF823,
NADK2, RAI1, GBP1, ZNF436, MOCS2, TBC1D20, PPP3CC, CIAO3, KAT2B, MEGF9, RWDD2B, SERTAD2, GPCPD1, LYST, ST6GALNAC2, C19orf12, USP40, TBC1D19, GTF2B, COMMD8, CDK19, TMEM263, AP1M1, DCTN3, SZT2,
RABGEF1, SH3GLB1, IER5L, HARS2, COG1, RABL2A, FBXO6, SMYD2, GNE, FPGT, BBS2, OXSM, CBX4, ELMOD3, C5, PARP3, HHAT, FBXO25, GRK5, SIRT2, TIPARP, PPP1R11, STAM2, ANKMY1, GABRR2,
ITPRID2, JOSD2, WASHC3, ITGB1BP1, HCFC2, WDR37, EEF1AKMT1, TTLL3, CUL9, RXRB, BORCS7, CAPN7, FBXL3, ZEB1, MAP1LC3B2, FBXL14, SNAP29, UVRAG, LINC01547, TOM1L2, CUBN, LIX1L, ZFHX3, CLIP4, FCSK,
POLK, SLC30A4, ZNF862, LAMTOR3, NUDT19, PI4KA, ZNF548, CDKN2D, ATXN1, SPEF2, AP5S1, TCHP, JAK2, ZNF654, FOSL2, TIGD6, NEK7, CFAP44, REV3L, SMPD1, USP3, TRADD, TMEM140, CILP, ZNF25,
WDR13, MATCAP2, SNRK, H2AC18, DUSP1, MOK, TMEM9B, RNASEL, COMMD3, TDRD7, ARFGAP3, APOLD1, GBP3, PEF1, ASB8, MTMR4, SMAP2, HAVCR2, ABCA10, ATP1A1-AS1, GALK2, GVQW1, TNRC18, SAMTOR, ZNF503-AS2,
KLF3, APPBP2, LONP2, ZFX, CPLANE2, MAPK1, BTG2, RAB5B, TSHZ1, FOXK1, CSAD, TRIM68, UBE2D4, DNAH1, MTMR6, RALGDS, ENDOV, ZAP70, PAF1, FARP2, COXFA4L3, DYRK4, PRH1, CTDSP1, BBS1,
STAG1, SOX6, CELF6, DMTN, PTGR3, SNX17, NFKB1, MEAF6, KLHL22, ZNF487, TOX4, MTFR1L, MARCHF5, IFI16, BMP1, RBM18, PIGH, TTLL11, ARID5B, JOSD1, TERF2IP, CROT, ZNF76, FBXO4, PYROXD2,
TBC1D3B, RBM23, HDAC8, ARPC4-TTLL3, EOLA1, PCGF5, SEC24C, CASP7, PLD6, SYTL4, ATG4A, MINDY3, ANKRD44, SLC25A34, TSLIG3C, POLH, PRKCE, ARF1, PHYKPL, CYP2E1, DMGDH, RIOK3, OAF, HIPK3, MED8,
H3-5, SLC9B2, TANGO2, ACTR10, UBE2J1, C4A, GLE1, ZNF688, GPKOW, FAM228A, UBXN6, SAMD9L, PPP2R5B, GREB1L, STX12, ZBTB22, MBD1, FBXW4, ZHX1, SUGT1P3, FILIP1L, TMEM71, SH3TC1, ALPK1, FBXL8,
DAZAP2, CHIC2, ZFAND2A, BSDC1, ALKBH3, ZNF440, IDNK, CDADC1, CRY2, ZNF441, H2AC19, KLHL27, TG, UBA7, DTNBP1, SLC40A1, SIRPB1, USE1, SYNE3, KRABD4, GSTM3, MED10, ATF7, NDRG1, SNX29,
VPS28, BBOF1, SNX1, AGFG2, DCTN4, GHITM, PXK, INPP1, CMPK1, PRMT2, ZNF79, DUSP10, IFIT5, ATP6V1H, FAM168B, TAS2R14, RRAGB, ZNF276, PCGF1, GABPB2, EXOC7, YPEL5, BAHCC1, FHIP2A, HIC1,
TNIP1, UFC1, CFAP206, TK2, ARFGAP2, MSL3, TCTA, ABCA9, D2HGDH, DPH1, ARMCX3, TFEB, RNF185, OVCA2, DEPP1, CALCOCO1, CLEC4A, DNAAF8, C4B, AIP, TRIM4, CDRT15P3, RAB22A, KANSL3, CFAP184,
ARMH3, NUDT18, CD99L2, PSMD9, INVS, R3HCC1, EGR3, PLAGL1, VPS9D1, CEP164, IL6ST, POLR3GL, HEMK1, TANK, JMJD6, YPEL2, ZNF503, NIPSNAP3B, KCTD21, NUTM2D, COPE, IFI35, BTBD6, CCNDBP1, UBC,
ZFYVE1, SPACA9, WHR1, TFIP11, CC2D1B, ZNF467, MTHFSD, PNPLA7, RNF14, INPPL1, ZSWIM8, ZNF337, TINF2, NPFF, RNF11, GOSR2, ZNF812P, AGO4, USP4, RAB18, ZZEF1, RCAN1, IQCE, VPS50, VAPA,
NEK11, USP38, ZBTB38, CFB, ZNF383, WDR47, FBXL9P, NNT, PPM1M, DYNLT3, RAB14, GBE1, ARNT, PEX11B, SYBU, DENND4A, ARFRP1, DDIT4, TCF25, NNMT, ZNF428, DDX49, SYNE1, LONRF3, SELPLG,
PPP1R42, ZNF75D, KHNYN, WDR45, NECAP1, GBF1, ZNF407, RUNX1, APOL1, SMAD3, CAPNS1, GIT2, SLC22A4, UBOX5, KBTBD2, COMMD9, PPP6R2, CBX8, DNAJB1, STK16, MYOM2, SBDS, TAS1R3, H2BC21, CSF1,
INSIG2, SPRYD3, PLEKHA3, COMT, TBC1D10A, MEIS2, VPS54, ATP6V1B1, IGIP, NUTM2A, HERC3, NCOA4, MIDEAS, ZC3H12C, AGPAT3, CCDC102A, HSF4, DIP2A, INPP4B, PIK3IP1, TNFRSF14, LRRC57, TBC1D25, RASSF1, FBH1,
VPS39, ECM2, KDM6B, SUPT7L, KLF6, C2, LRRC41, TOGARAM1, CHMP7, LINS1, PMM1, HPCAL1, HR, CDK17, DENND6B, ABHD14A, GASK1B, ELMO2, NBPF12, RB1, EZH1, TXNIP, LIN37, FKBP15, XRN1,
ANKRD13A, LINC01590, BIRC2, SLC25A46, KCNJ5, FBXO32, TBC1D9B, STAT2, USP30, TMEM267, HBP1, LRRC24, TNFAIP3, HTRA2, NELFCD, PHKG1, VPS16, GPR21, MAPKBP1, ZNF250, C6orf89, SDCBP, ZNF491, VPS26B, DUSP18,
CALCOCO2, ACOT2, NOSTRIN, PIK3CA, RGCC, RHOB, PGBD3, EXOC3, PAFAH1B1, EPCIP-AS1, SLC35D1, PRDM8, POPDC2, KDM1B, TMUB2, FAM199X, FNDC3A, MVP, RAP1GDS1, MR1, SDSL, LEF1, DNAI4, ACSL5, AVIL,
TCP11L2, ZNF439, ZMYND11, MORC4, GOLGA1, PER2, SRR, ZNF763, NFKB2, TYMP, PLEK, RIC8A, RABIF, NUDT2, ST3GAL3, TCEAL1, PDIK1L, PARP16, SKOR1, CD14, SYNC, SAMD11, TMEM50B, PURA, HIVEP3,
SCMH1, MTSS1, CAPN3, ERCC6, GPER1, RNF19B, NRDE2, HARS1, SQOR, MOB3A, MUC20, TLN1, NSF, C2orf66, A2M, IFI44, NMNAT1, CHMP6, ZNF641, XRRA1, VMA22, IL16, OAS1, CYP4V2, POLR2J2,
KLHDC2, IL10RB, PPP1R15A, MAMLD1, ACOX1, UBR2, TMEM80, AKT1, TEX30, TGFB3, SCRN3, MSRB3, JUN, ZNF518B, TRIM8, UBAP1L, DPF3, DNAAF9, ZNF800, MROH8, NUTM2E, DPYD, ABCA5, CIAO1, MICAL2,
CLK3, CYB5D2, TRMO, IAH1, ADPRS, TRIM74, FAM185A, TCEA3, ATP6AP1L, TLR9, ARIH2OS, AOPEP, ELF1, ANKRA2, BHLHE40, ZNF596, DNASE1L2, C2CD2L, RNF103, ULK2, KLHL2, LNPEP, JMJD4, UBXN11, PDCD6IP,
DDIT3, NRIP1, STKLD1, CBFA2T2, SUSD6, DENND1B, ACOT1, DCAF6, LZTR1, MSRB2, SMARCD3, TF, COG3, SNX29P2, ALDH1A2, QNG1, SPOP, PINK1, CCDC191, PLEKHM1, CCDC32, UBR3, OSGIN1, IFT46, FN3KRP,
C19orf44, SSBP2, RELA, RPRD1B, CFL2, DHX16, TSC22D3, CAMK2D, IER5, AP4B1, FBRS, DHPS, MYO7B, ACTR1B, MFN2, S100A1, CHD3, FLCN, ZNF148, CLEC16A, RBL2, ATG13, PRDM4, ZER1, MAST4,
IFT88, FBXW10B, STX18, GNPDA2, PPARG, SP100, ABCF3, ZNF703, COPZ2, VXN, PDCD4, ABCA1, COPZ1, TXNRD2, MTM1, LRRC27, ZNF319, RAB40B, NLRP1, CIMAP1B, GLIS3, ACAD9, CAMK2B, FPGT-TNNI3K, GOLGA3,
CES4A, SUN2, SEPSECS, OAS3, IRF9, ZNF517, FYTTD1, HERPUD1, GSTK1, GADD45A, PARP10, MOB2, IFT20, TRIM3, RAD9B, ZNF333, ZNF575, SPATA9, C5orf24, TTC33, UBE2B, ZBTB47, RIN2, CREBRF, VPS37B,
EOLA2, CNOT6L, FKBP1C, HADHB, TMEM234, MAPRE3, VPS29, EFNB1, PAG1, VPS36, ZNF324, MECP2, TMEM65, CLBA1, HERC4, NFKBIL1, ZNF547, GGT5, KBTBD4, LPXN, TIFA, SLC16A4, STX11, SETD7, ITPKC,
SGMS2, TOLLIP, CSGALNACT2, NDUFV1, EMP1, PRH2, TBC1D12, NUMA1, CTSB, BRF1, PSMD13, NSMAF, FZD1, AMFR, SCD5, MBNL1, SERPINB8, ARL8B, HDAC6, CYB561D1, NPIPB15, IP6K1, RAB32, FOXD4L1, ZNF44,
CD47, PITPNM2, SPG11, TATDN2, SRGN, TAS2R13, CCDC50, TOM1, GPR35, PLCL1, WASH6P, BCL2L2, RP2, BORCS6, TYK2, H2BC12, PLXNA2, SKIC2, RRAGA, ZNF599, FOS, MYL5, ZNF546, IFT43, EXOC6,
SPAG1, PRELID3B, RBKS, VIM, GRK2, OSBPL5, ANKRD42, LYSMD2, CTDSP2, ZNF565, SPDYA, ASCC2, TBC1D23, GORASP1, TMEM167B, CSRNP1, MON2, VWA3A, CTSS, TEP1, RUSC2, ANKRD54, ETFB, PDE8A, FAM13B,
RAB3GAP1, WDR82, ARPIN, TNFRSF19, LRTOMT, BAD, SH3PXD2A, IRAK4, RANBP10, MAN2C1, ACBD5, NECAP2, LCOR, CSGALNACT1, RRAD, ACTA2, SP140L, HECTD4, IRAK1, LANCL2, CCNG2, SPATA22, PSMC5, TRAPPC9, TBCK,
JUNB, GUK1, JAK1, TSSK3, TRIP4, HS1BP3, DNAH10, RBCK1, IFITM10, BIVM, IGBP1, TMEM219, CCDC159, CRYBB2, CRIP2, SMARCA2, ARPC5, NUTM2B, DNAJB2, PXDC1, RIN3, OSER1, RASA4B, SNX3, IFT38,
SIL1, MAN2B2, PDPK1, RNF25, RTN4RL1, VPS13D, LYG1, NRGN, HP1BP3, TRAPPC2, PRIMPOL, SIRPA, PLPBP, NFE2L2, WDTC1, LGALS8, PRR4, OXR1, ZNF653, SLC25A20, URGCP, COMMD1, SGSM2, GOPC, TRAPPC3,
P2RX6, SYTL3, ADGRG1, ANKRD37, COG7, DOP1B, CD68, NPR3, THAP3, ZFYVE19, SMIM29, SAP30BP, MTURN, TRAF3, ANXA7, SLC7A9, PGM5, BCS1L, DUSP8, ADAM32, TICAM1, SGK2, ARHGAP24, CD2BP2, PIGZ,
LZIC, RFX2, PPARA, RETREG2, VPS33B, B9D2, RING1, ROM1, SNX4, UPK3BL1, MAPK14, CASS4, GSN, SFXN3, SUFU, AKAP6, PFKL, HECA, SERPINC1, ME3, HERC1, AQP7, PAX8, SUPT6H, ANKAR,
RCHY1, USP47, ARHGEF12, LGALS9, COPA, FOXO3, PCYT1A, KLF13, FAM3A, DGCR6, KLF11, LGALS1, STING1, TMEM175, GNB2, VMA12, CSRP1, RNH1, VAMP7, ATG2B, LMO2, IKBKB, ANKRD34A, OAS2, CALHM2,
PDE4D, SCML1, HYI, PTK2B, MEF2A, FOXD2, IRF2BP2
